GO0034644 cellular response to uv
Rattus norvegicus, miEAA, miRWalk GO mature

microRNAs (7):
rno-miR-30e-5p, rno-miR-30b-5p, rno-let-7a-5p, rno-miR-18a-5p, rno-miR-30c-5p, rno-miR-30a-5p, rno-miR-30d-5p
